Organism: Homo sapiens
Source: ChEA3 tissue library, lung
Content: genes co-expressed with the factor in samples of this tissue

Co-expressed genes (300):
KRTAP5-11, HAND2, FAR2P4, AC010980.2, TCAM1P, ESRRAP2, ENDOU, ANKRD20A17P, GXYLT1P4, LRRC9, OR6E1P, OR2A14, MRPS6P2, GUSBP12, MUC22, KRT128P, AC090774.2, AC068279.3, LRRC7, STPG4, RP11-496H1.1, RP11-611L7.2, TBC1D26, CEACAM20, TRPC5OS,
ACKR5, CR848007.2, CSAG2, RP11-250H24.2, TBC1D3B, MYH7, CSH2, NBPF4, RP11-111F5.5, OR56A7P, CYP4F25P, RP11-321E2.2, ACSM5P1, PLG, HCG22, CLCA3P, GRM5, ADAM7, NUS1P2, ULK4P2, FAM91A1, ALX3, RP11-17M15.2, ZNF705A, SPAAR,
FTCD, RP11-1281K21.2, TDH, CTD-2285G11.1, BMS1P12, MKRN3, SLC5A10, TUBA3E, NIPA2P1, ENPP7P7, KNG1, RP11-551L14.8, MRPL48P1, RP11-672F9.1, ANKRD20A4P, RP11-74M13.5, TNNI3K, C1QTNF9B, CD99P1, AC073135.8, CICP6, OR56B4, AQP2, MTCO3P10, SIGLEC10,
TMED11P, RPS9P1, TRIM26BP, MT1DP, UGT2B17, RP11-477J21.2, AL450992.6, CDRT15, RP3-454G6.2, GRIFIN, RP11-131M6.1, IFITM4P, RP11-141C7.2, PLGLB2, AC055876.1, HCG27, ULK4P3, CLCP1, TSSK2, OR2A42, FAM91A3P, REG3G, MGAM2, RP13-210D15.9, TRPV5,
AC004381.8, PDZK1P1, RP11-346J10.2, IRF5P1, OR6U2P, ANKRD20A2P, UBXN8, DPYS, BCRP1, RP11-508N22.9, RP13-210D15.4, AC131097.4, UGT2B10, CCL27, CYP4A26P, CLEC19A, PFN1P4, INS-IGF2, DEFB109B, GPAA1P1, RP11-368M16.7, RP11-440I14.4, BP-2171C21.2, PHF24, ETDB,
FAM25BP, RP11-84A14.6, CLDN34, RP11-402G3.5, RP11-481L19.3, BRD3OS, OR10AB1P, OR7E101P, RP11-576N17.3, RP11-746M1.2, RP11-586K12.13, RP11-15B24.5, CCDC196, GPR79P, RP11-986G18.3, XX-FW81066F1.2, ENPP7P5, MED28P8, MEI4, RP11-403I13.9, BMS1P17, AC018735.1, AC010547.9, CSPG4P13, OR5BK1P,
AC007272.3, RP13-228J13.10, NUP210P3, RP11-690I21.3, RP11-96A1.4, CTC-312O10.2, RP11-741G21.1, ZNF778, AC009120.3, KRT18P60, RP11-481L19.2, RP11-403I13.4, RP11-848G14.2, FAM25A, MRPL35P3, CTD-2649C14.1, RP11-795F19.5, OR7E12P, RPL23AP34, AC010642.2, FXYD6-FXYD2, PARGP1, NUTF2P3, BMS1P21, FAM151A,
RP11-613H2.1, RP11-58C22.1, TSSK1B, FBP2, RP11-403P17.5, SPINK7, OR52H2P, OR2A1, UMOD, RP11-166N6.3, AGAP13P, BMS1P3, ANKRD18CP, FAM238A, RP11-727A23.8, C14orf180, RP11-192I24.1, ULK4P1, CTC-250P20.2, RHOXF1P1, FAM149B1P1, AC213203.1, OR8T1P, RP3-511B24.5, AC005779.2,
RP11-15B24.3, FAM74A3, GS1-124K5.8, FAM90A2P, RP5-937E21.8, RP11-113C12.4, AC073464.7, OR52V1P, ADAM21, OOSP1, LGALS9DP, OR5E1P, RP11-213G2.1, RP11-402G3.3, GOLGA8M, FAM182B, RP1-172H20.4, GS1-600G8.4, RP11-303G3.6, PGBD4P3, ZFP90, RP11-12A20.4, PCBP2P1, AC092835.2, OR5BT1P,
KRT8P47, CYP2G1P, PCDHA2, OR5BA1P, RP4-665N4.4, PKD1L3, CC2D2B, RP11-392E22.5, MYOT, DPPA2P4, RP11-506K19.1, RP11-346M5.1, RP13-644M16.4, PGA4, NLRP3P1, RP11-752G15.4, ANKRD20A19P, RP11-343C2.7, RP11-505K9.4, RP11-322N21.2, PFN1P3, RP11-157L3.6, CH507-152C13.3, RP11-343C2.9, SIGLEC22P,
RP11-266K4.1, ANTXRL, RP11-644F5.15, RP11-382B18.5, CDRT15P1, OR3A3, RP11-100G15.12, AC018804.6, RP11-605P22.1, RPL23AP51, RP11-123K3.4, PTP4A1P6, PPP1R2P4, RP11-342A23.1, RP11-23J9.7, AC097374.2, RP11-353N4.5, VPS11, RP11-73B2.6, RP11-645C24.4, PRSS51, TAT, RP11-111A24.2, MESTP2, BTNL10P,
PLGLA, SPATA20P1, ENPP7P4, RP5-1173I20.1, ANKRD62P1, PFN1P6, CSPG4P5, TUBA3D, CYP4F60P, TRIM51HP, BMS1P7, PFN1P8, C5orf67, RP11-369J21.13, AC007875.2, CYP2G2P, LINC02881, AC007283.4, RNF186, BMS1P4, USP49, CTB-161M19.2, TRABD2B, ZBTB45P1, MYH2

Transcription factor: ZNF729 (zinc finger protein 729)
